Organism: Mus musculus
Source: CellMarker 2.0
Tissue: Skeletal muscle
Condition: normal

Marker genes (1):
- Pecam1 (platelet/endothelial cell adhesion molecule 1): experiment (PMID 33244879)

Cell type: Epithelial cell, Skeletal muscle
Cell Ontology: CL:0000066
Papers: Single-cell RNA sequencing and lipidomics reveal cell and lipid dynamics of fat infiltration in skeletal muscle. Journal of cachexia, sarcopenia and muscle 2020 (PMID 33244879)
